# pheochromocytoma/paraganglioma syndrome 6

Organism: Xenopus laevis
Source: Alliance of Genome Resources disease annotations
Evidence codes: IEA electronic annotation

A paraganglioma characterized by the development of neuroendocrine neoplasms, known as paragangliomas that has material_basis_in heterozygous mutation in the SLC25A11 gene on chromosome 17p13.

Associated genes (2):
- slc25a11.S (solute carrier family 25 member 11 S homeolog): implicated via orthology, IEA based on SLC25A11 (Hsa)
- slc25a11.L (solute carrier family 25 member 11 L homeolog): implicated via orthology, IEA based on SLC25A11 (Hsa)

Identifier: DOID:0061221
Synonyms: Paragangliomas 6; PGL6; PPGL6; SLC25A11-RELATED CONDITION
Parent terms: is a Hereditary Paraganglioma-Pheochromocytoma Syndromes
